CTCF_astrocyte of the cerebellum_hg19_1
Homo sapiens, Harmonizome dataset ENCODE Transcription Factor Binding Site Profiles

Set type: transcription factor binding site profile
Association: gene-transcription factor binding site profile associations by binding of transcription factor near transcription start site of gene in cell line
Measurement: transcription factor DNA-binding by ChIP-seq

Genes (2165):
S1PR3 FCHO2 C2CD4A CDYL2 DIPK1A CIB2 DDX55 C1orf50 VEGFD HMGN2 GSTP1 DDAH2 SPMIP4 AMZ1 IL1RAP ADORA2B AVPI1 CCDC93 CALHM5 KIF14 CDC40 EVC2 STUM GORASP2 CCDC85A
CCDC144BP CD58 GNPDA2 GAREM2 DOC2GP CDC7 ACBD7 ACIN1 AURKAIP1 GFER NIPSNAP2 CHP1 APRT POPDC1-AS1 APOO GRIN3B KATNBL1 KCNT2 CD55 CEP104 CDC34 GDF9 FOXD2 ARMC5 HNRNPLL
RETREG3 ING5 BTC CAAP1 FIBP TSPOAP1 ODR4 GFI1B BCL6B KDM7A C3orf36 CLDN1 FAM76A DNAAF2 FAM184A CYP26C1 TRIR COL11A1 GALNT14 GMIP EPHA2 PUDP CCDC59 DNAH7 ACSS2
CGB1 H3C11 UQCC4 DOCK6 ACTR1A CENPM DUSP11 GRPR KDM2A HLCS IMP4 ADPGK CYP7B1 HARBI1 ASB6 KLHDC10 ATP6V1D ATM HELQ ADAMTS8 KLHL30 FOXA3 COL8A1 FLOT2 CCDC39
EDN1 IRAK2 EZH1 TEDC1 B4GALNT1 H3C2 FIMP1 FRMD5 CNTNAP1 ERMN ABHD8 VCF2 ETV1 ABCB10 LINC02210 AKR1B15 IL17RC GYS1 EPHB1 ERMP1 CCP110 FTSJ3 H3C6 MINDY2 FNDC1
HAUS7 EDEM2 GFI1 KMT2E GPR142 DDX5 QTMAN HIC1 GOSR1 CUL5 LAMB2 CCDC80 H1-1 C1QBP NALF2 ISCU COMMD8 VSIR HHIPL2 HPX IQCN SMIM29 LAMTOR2 LAMA5 NEXMIF
KLHL22 DUSP2 FLJ36777 KIF20A COG3 FXR1 HYAL3 CTR9 FAM220A ACP2 IRAK1BP1 ERBB3 GASK1B GPR3 CCS FKBP10 BCAP31 KCNH1 GNAT1 CISH ANAPC2 ITGA2 CXCL2 RTL8A AP2A2
ALAS1 DTWD2 ABCB8 GGTA1P BAZ1A AHSA1 ITGB3 CEP70 KIRREL1 JAM2 ETFDH LRATD2 H4C5 ATP13A2 CSNK1A1 B2M FRMD3 HELZ2 FIS1 FAM171B CAMTA2 FAM32A ABHD18 INPP5D GRIN2A
ARFRP1 IL20 ATP6V0CP3 ISCA2 C18orf54 GFM2 GBA1 KIT SLC60A2 ADAMTSL5 CARINH GRK2 CASD1 ARG2 FDXACB1 TAFA3 DUSP23 EMX2 FAM181B BOD1 GON7 CARNMT1 CHMP4A DNAJC22 BLID
GRB2 NCBP3 C8G FJX1 ATP6V1A HBQ1 KPTN CHSY3 CKB FXYD3 EPHX1 ABCA2 FOXO1 DPP8 HM13 CRBN GDF1 C12orf57 DAPK2 CYRIB CCR10 IPO13 COMT CCDC97 AQR
FAM225B KHDRBS3 EMC9 KCTD12 GLRA1 CEACAM8 CDH13 ASF1B FARP1 FAM241A GIGYF2 DNMT3A LINC03040 HTR1A RAB5IF ARHGAP27 DACT3 CCDC66 ATP8B2 ACOT11 CBLL1 CD160 ESPN INPP1 ERLIN2
CLUL1 HNRNPA3 KCNE1 GTF2H2C LAMA3 DNAJC16 CIZ1 EPHA1 JUN ELL3 GATAD1 CYBRD1 EPDR1 FYN KLF16 FGFR2 FANK1 FKBP7 KCNIP2 ANO3 CBR4 COL22A1 AKAP5 CCNI2 CCNB2
ACVR1C NOP53 FOXS1 CCN1 KBTBD13 GHRLOS INTS7 GNAS ACADVL ADAM12 HECW2 CLDN2 AP5S1 EIF4E2 AADAT FLNA INIP BPGM IFI6 HMGN3 BLTP2 TRMO DUSP4 CEBPB CELSR3
ETNPPL EGR1 EXOSC6 ARHGAP22 LAMC2 FKBP4 POU2AF3 C1QL3 BLM ACOT1 CERS1 COQ10A EGR3 IFITM5 HES1 CPED1 ADPRS FSIP2 CDK2AP1 ANGPTL4 CLGN CES3 FCHSD2 CNOT11 C1orf115
BLVRB DYNLL1 BRAF HCG4 FADS1 AKAP8L FOXA1 CDH2 FAM124A DCLRE1C BCL7C LRATD1 CFL1 FNDC8 C3orf52 GDF10 FAM107A GRID2 IRF3 BHLHE40 ANKRD18DP CXADR EARS2 DARS2 DPP3
HINT3 C16orf95 IRX4 CCDC150 FKBP11 MUCL3 VIRMA FGFR1 HNRNPH1 EPM2AIP1 FAM66B ANKRD63 BICDL3P GLIPR1L1 AP1AR GBX1 HDAC10 FAM234A EFCAB10 CX3CL1 GPR62 HMGCR FBXO11 HS1BP3 BMPR1B
HGFAC ADAMTS15 GRN ASAP2 GIPC3 GDPGP1 COL21A1 ITGA4 HAS3 INHBE DNAAF3 GPC6 ERCC4 ALG10 FXYD7 CDC14B FLVCR2 WHRN ATG101 ANKRD18B CSMD3 COX6A1 EPCIP-AS1 EHD1 ADAMTS19
LINC02875 CREM CILK1 FAR1 KIF21A LANCL3 HSDL1 H3P6 HAUS6 ATP5MC3 IRF9 ISG20L2 RIPOR3 AIRIM GSS GABPB2 EIF2S1 ADM5 ART4 AASDHPPT AGAP3 LINC02716 ELL GATA3 CPZ
ANKLE1 ELFN1 CNTFR CORIN GABBR2 FBXO16 HDLBP CCDC85B GPR35 FAM149A ENOSF1 IFT27 ALG3 ABCC5 CHST7 ARL3 CDK9 FMO4 EEF2 GNAS-AS1 DDX47 HIVEP3 AHNAK2 FAM234B BCL11B
COL14A1 BOLA3 CHRNA7 HPCA AJAP1 ENKD1 CT62 KAT5 CALB2 CIB1 KHK EIF3F EPHA5 TENT5A H19 CREG2 CDK17 CLSTN2 IRAK4 GNG5 CRB2 CADPS2 FEM1A FTX FHOD3
C1QTNF9 ITGA8 CDKN2A ADAMTS1 COL9A2 DPAGT1 FMC1 LAPTM4B ADRA2B CDC42SE1 EIF2D ABI1 AZIN1 GRM8 APBA3 FMN2 CCT2 BPI ADAMTS9-AS2 ESRRA CEBPE CORO2B CDCA8 HPCAL1 CIROZ
FAM241B ANKAR DMAC2L HDDC3 ATL1 HNRNPDL C1orf174 CRYBB2P1 ALDH9A1 FAM133B BIRC3 CHCHD10 CASP8 GBE1 CUTA CRYBA2 DYRK2 BMP1 BYSL HMSD BCAS4 ATP7B EPOR EHD4 HAS2
FAM167B GTF3A BICRA ENTPD4 CHAC2 FBXO43 H3-3A FOXL2 GDF6 ELMO1 DUSP7 CEP43 KIAA1671 HYCC2 FAM78B CD8A HTT-AS CAMK1D DNPH1 JKAMP GYG1 GUSBP4 KRTCAP2 ANKRD13D AFF1
ARHGEF40 DCC ODAD1 CDC20B CFAP299 DAD1 CLASP2 CEP162 AHCY JADE2 COX14 VPS35L GPSM2 H4C3 DNPEP CSDE1 APBB2 FGD6 IFT25 AFTPH ANKRD36 ACVR1 EPN3 ALG1L1P ALPL
ALMS1 FAF1 YJU2 DEFB132 CD164 BOLA3-DT ARHGAP42 CRISPLD1 ATP5ME BTG1 BRAT1 ALKBH2 ALK DHTKD1 CCDC88C HYAL2 HSD17B14 CTHRC1 JAG1 REX1BD KIF9 ARL6IP1 ARMC12 DHRS7 GLUD2
BAG2 IER3 ANKRD10 CDC42SE2 KCTD18 CCDC178 FOXN2 FAM53B CDRT15P3 COG8 HLA-L ANKRD39 EPC1 KITLG CCDC175 CDKN2C CDC42BPG HES3 AOX1 DBP FUBP1 ATP7A ATF4 CCDC71L DENND3
FBL AANAT DMXL2 H2BC9 KLC2 AP4B1 AGMAT DTL GLMN CMKLR1 CACNB3 CRIP1 JPH1 CEACAM5 FAM111A ISY1 AIPL1 H3C7 C21orf58 FAHD2A CENPS DMTN HAUS8 GBA1LP CCDC69
DIPK2A CDH24 PIERCE1 IKBKB FRG1BP ANAPC10 LACTB2 IGFBP3 ITFG2 CDK8 GRK4 EDAR IL1RAPL2 KCNG3 FANCF ITGA9 ACAD11 JADE1 MIR1915HG LIAT1 CRACR2A CDC42EP4 CCDC83 BAMBI ITLN1
ATXN3 GALNT10 KCTD15 CHCT1 CDC20 KCNT1 PABIR1 KCNK15 AARS2 GMFB HCN2 C14orf132 C5orf63 GALNS KNL1 SLIRP-OT1 AFMID IRGM FLRT3 HERC6 KLHL7 HBEGF POGLUT2 CLU ITM2C
CAGE1 IPO7 AP4E1 CS AAAS HIPK2 CATSPERD CABCOCO1 JRK CDC73 APOA1 GPATCH2 CTBP2 CFAP20 COMTD1 CETN4P TMEM267 ARL4A BATF3 KDM1B ARL6 COQ10B KCND2 ATG16L2 BTN2A3P
MRPL58 FLJ36000 DCLK3 GNAI1 COL1A2 ASXL2 KPNA6 KIF22 GPR160 CHST11 DCXR KCTD11 FATE1 GGTLC2 ANKRD13B FERMT2 ITGA3 GOT2 CHUK ALDH5A1 GGA1 FRAT2 F2RL1 ANKRD19P BBS5
FEM1B HCN1 ESRP1 INSIG2 INTS8 CCBE1 CCL14 ANKRD20A4P FIBCD1 CXXC5 CNOT6L CDR2L KIFC3 TEX55 CORO1C FAM167A IGSF9 CNRIP1 ABLIM3 BRD8 ESYT1 ELAVL3 CFAP418 CDK11B CCNL2
FZD5 CASP9 CFAP95 KCNQ3 CEP95 EHD2 HOXB5 ABHD17C CMTM3 ECI1 CACYBP CENPO HMMR HEBP2 COL13A1 STMP1 IRX1 CCDC9B ANKRD46 IRS1 CYREN GPATCH4 ANKRD52 CRPPA ACER2
CCDC127 IGFBP5 FRS3 ACER3 H2AC8 ACYP2 CSF3 FAM89B HOXA5 GAD1 DENR CEP126 CCDC42 HDAC5 CHEK1 EID2 CYP46A1 B3GLCT IGF1R GAREM1 FGF19 JAG2 CDK5RAP3 IRGQ FMO5
EPB41L4A CFLAR FLJ45513 CIART DUSP1 CSRP2 GGT7 GPRASP1 CGB7 AP3M1 IMP3 APBA2 CHST2 GAA ITGA10 ANKRD31 ABCE1 MARF1 COXFA4L3 JADE3 AGO1 HOXB8 EXT2 KIF5B GALNT2
BGN TMEM266 CLOCK CXCR4 GALNT4 POFUT3 GPN3 BDNF CA11 IL36R CAMK2G CCR1 DRC8 DYNC2H1 HMGXB3 HSD17B10 DEF6 CAPSL KCNJ6 INO80D DSEL CXorf66 ALG5 GABRB1 CASTOR1
CFAP58 ELMOD2 DGKA G3BP1 FAM199X ALDH7A1 CD38 CHST13 EOMES BMF FAM177B AIP ALKBH5 BTBD17 BEND3 C14orf119 CA13 CYP1B1 KCNA2 CREB3L4 ETS2 EXTL3 DNAAF1 EXOC5 EFHD1
FBXO31 FREM2 HOXA10 API5 GHR DIRAS3 GDF15 FSBP HNF1A-AS1 FBXO4 ADCY2 IL12A CISD3 IRX2 ASB9P1 ADAMTS7 BANF1 DRC2 COLCA1 ATOSB COL27A1 ARL15 CABLES2 FRG1 ELOVL2
C19orf12 CYB5D1 GRWD1 CDK5RAP1 IRS2 CRY2 DIRC3 CLDN11 DDX20 HSD3B7 AMPD3 ANKRD50 AAMDC HAPLN3 FAM229B ASTN2 CEP85 MINDY1 CTXN1 DLX3 C9orf40 CDC42EP1 ANXA2P2 BRWD3 IFT38
HS3ST2 GDF5 ALDH3A2 COBLL1 SGF29 HAO2 EML6 CFAP77 GATA6 IQGAP2 JMJD6 DPYSL3 ECE2 ABTB2 EXPH5 GUSBP1 HOXD12 ODAD3 KCNH8 KLK10 CEACAM6 GCFC2 EIF3J C3orf49 CLIP1
CPT1C DAPK1 KIF21B ZBED11 FTCDNL1 COX7A2L CRYBG1 COPS7B BACC1 ARF5 ITLN2 E2F3 HSD17B6 CCDC142 KLF1 CDC37L1 DCAF5 KIFC2 ANXA7 CEP350 CTNND2 HGSNAT ATP6V1F GSTZ1 CENPL
HROB CHCHD5 H4C2 ADAM15 CCDC149 IL6 ITPRIPL2 BCS1L HINT2 CDKL4 ALKAL2 HS3ST3B1 GLI1 VMA22 ADRA2A KIF20B CEACAM1 ARL6IP6 CGRRF1 CAB39L CA2 HDHD2 ATOSA FGF2 DPF2
ICA1L IRX5 ZFTRAF1 BACE2 ADAMTS9 C17orf75 ADAMTS12 CAV1 DEPDC1B DAAM1 ADSS1 AP1G2 DCLRE1B LAMTOR1 BZW1 BANK1 HOXA10-HOXA9 KCND1 CCDC63 ADCK5 CHD9 ADRA1B FBXL19-AS1 FGFR4 CNPPD1
CNNM4 HSD17B11 ANGPT2 FNTB FMNL2 DDX23 FDPS ADRB3 CRNDE KCNF1 BCR KDM5C FAT4 CIAO1 A2ML1 HIPK3 HIBCH BBS10 CXCL5 COL6A4P1 ADAMTS3 SHISAL1 POPDC1 CCDC18 DNAH10
BCL2 RRM2 ANTXR1 ARL2 B3GALNT2 C8orf34 EIF4EBP3 ENDOG C1QC HMOX2 TASOR2 EPHA6 CDH11 IFI27L2 CASP7 DAB2 IRX3 ALAD CDX1 APOE ARSB COPS4 KCNA7 ADAMTSL4 CBX2
ABCA17P FBXW5 GOLIM4 DHX9 BRF2 ABCA3 EXOSC8 CPNE7 DNM2 H1-10-AS1 DDX21 H2BC26 HYCC1 ADRM1 COL5A1 CYP51A1 CHRND BOD1L1 FADS2 ADAM30 CFAP90 CDC26 DYNC1LI2 EIF1AD DPEP3
ARHGAP12 CYP4V2 GIGYF1 FHIP2A BAK1 GLRA2 COL5A2 DDX18 IDE CYP27B1 ELFN2 CCDC171 C1R CAMLG DKK1 DIAPH1 KIRREL3-AS3 FAM50B H3-3B CELF1 AP5M1 HAX1 ELOVL4 BEST4 MTRES1
COLEC12 CAMKK2 EP300 ACSL3 ANGPTL5 CFAP276 INO80 GALK1 ARSA ADK IL17D IER2 SPACDR GGPS1 HBP1 DCTN1 COX11 ABTB3 DENND2C HECTD1 GHITM KCTD8 DMAC2 DCTPP1 CR2
CDC14A GINS4 HNRNPH3 EIF4EBP1 BCAM ELN H6PD COX15 DNAJB2 CST9 EEF2K CCDC87 FANCI CALM1 FUCA1 CCDC7 BCL2L1 DPH7 INSYN2B ARID2 ETV7 EMX2OS IFT172 AKAP1 KIFBP
GDPD3 DNAJC11 ARHGEF2 HNRNPUL1 CERCAM IRX2-DT ATP5MJ C11orf24 ACTL6A ARHGAP20 CFAP68 IL6R KRTAP5-5 COL26A1 CCDC184 FGFBP3 ASIC1 CAB39 GOPC ANO6 FAM225A CCPG1 DNER KLHDC8B GUSBP5
ALG9 GAB2 GPER1 GCG APOA5 ATP6V0E1 ELAVL4 CXorf58 C4orf46 EPB42 ATXN1 DHX34 CPS1-IT1 GLTPD2 ELL2 HCG11 MISO1 FAM216A F2R DESI2 KCNC1 EHBP1L1 CORO2A GNPTAB ATG16L1
CEP135 HES4 CDK3 FFAR1 EBF2 KLC3 APMAP C15orf40 CREBZF AZGP1P1 ADCY4 GPRC5B ARSJ DECR2 CDK20 CCZ1B CBX6 KDM1A ATG13 ELF3 HHIP GUCY1B1 ICAM1 GMPR FLJ21408
CNKSR2 FAM66D BCAR3 CHRNA5 PHETA2 ANKRD17 ATXN7L3B IKZF2 ABCA15P KLHL12 C1QTNF1 KIF1B C1GALT1 FAM151B ESPL1 SHTN1 KRT8P41 CRABP2 ERP29 CC2D2B KY CCT3 H2AC25 CAPN7 GPR68
HAPLN1 CDON DDOST IMMP2L ATP5F1D CDC42BPB ACCS FUZ CUTC ATMIN GLOD5 IVNS1ABP FAM43A TLCD3B IFFO1 CUX1 FUT8 ANKRD2 H2AC21 COPZ2 GH1 ARL2-SNX15 ATF7IP AGFG1 DNAAF9
GRAMD1C ATP9A CAMK2D BICD2 GGNBP1 DSN1 ADAMTS17 FCN3 GPRC5A FRS2 INSL6 EML3 CRHBP GADD45B APBA1 CLEC12B EPHA4 DBIL5P CHPT1 FAF2 EAF1 KBTBD3 PRMT2IP INTS1 COIL
HYOU1 CEP120 IDS GLCE FOXA2 CXCL12 CDKN2B-AS1 KCNB1 KDSR ABHD3 KLHL18 ARFGAP2 DET1 EIF2B4 DALRD3 DKKL1 FAM8A1 DENND1C KLHDC9 ARSK BIRC2 COL23A1 COL12A1 AFAP1L2 C16orf86
CXCL3 DLK2 INKA1 LAMC1 ALCAM EXOG KRI1 ENTPD6 CRH CHDH KIAA1328 GMPPA HTR1E CLPB ELAPOR2 BARX2 KCNK13 KCNV1 ARRB2 NSG2 CCL1 BCL11A KCNJ5-AS1 FGF8 COPS8
DAAM2 FAM162A UTP25 CDS2 CIMIP5 TSLIG3C EME2 NALF1 C1RL-AS1 FAM47E-STBD1 CMTM2 DFFB ADM DDX27 CPSF1 CYC1 FLJ33534 ISY1-RAB43 ATP6V0A1 BIRC7 FOXL2NB DUSP18 CFL1P1 DCAF12 COCH
FAM76B CCN2 HIF1AN GRIA4 CYTL1 ELP6 EIF2S3 POLR1G IFT22 MACIR IREB2 ADGRB2 CREB3L2 ACVR2A H1-10 CSPP1 CDC25B EXO1 EFNB2 AVPR1A KIF27 ADAMTS2 EPRS1 CHST12 HNRNPF
ABHD4 FMNL3 DHX8 HDAC3 GSTA4 NHSL3 MYG1 DEK ATN1 CPEB3 ALG10B DDX46 GP1BB CA14 ACOT13 AGRN H4C4 BECN1 AAA1 CTSO GJD3 ADAM23 EMP2 TMEM131L EPB41L4A-AS1
CCDC148 KISS1R EFNB1 IDUA HTR1B EPHB3 BCO2 ARTN FOXG1 HFE IFNW1 CNNM2 COPS5 BPTF BNIP1 LINC01621 H2AC4 GPR37L1 CEP152 CFAP52 ATP5MG LINC02870 DHX35 IGSF11 C1QL4
INPP5K IL13 EIF5B EPHB4 FABP5 DEF8 ACBD5 DOP1A ISG20 DAZAP1 B3GNT7 EHD3 AJUBA FRAS1 EFEMP2 DHRS4 HTR7 GAPVD1 DPY19L2P3 CRELD1 AXIN2 IFIH1 CHAF1A DHRS13 CDK14
GABRQ DLX2 BBS12 CXXC1 CPE FUNDC1 HCRTR1 GAS1 ARHGDIA HEYL GTPBP10 GPR156 CREBRF H2AZ2 ESCO1 CRK KAT2B CD6 IGFBP6 E2F1 ARL8B ARID5A CNNM3 GARIN1A BCL2L12
ATAD2 DDX60 ABCD1 LAMC3 ANKRD9 H4C16 CYB561D1 GUCY2EP DOCK5 APOL2 CACHD1 AHSG BAZ2A ARHGEF17 IL19 ABCD4 DNAJC6 F10 INCENP HSPA2 EI24 H2BC8 H2AC20 ALDH3B1 ANGPT1
BEND6 GNPDA1 ASB8 DIRAS2 H2AZ1 RETREG2 FHOD1 ELK4 EPO CDC42EP2 APOB CNN3 DECR1 CLTA TAFA2 CHRNE FAM156A EXD3 GFM1 ATF1 CYB561 CHRM1 ESS2 DCTN6 BTBD1
GADD45G C11orf86 HTT CAPN1 FYB2 HERC5 ARL5C CNDP2 C1S CRYZ EML5 GDAP1L1 APLF DHRS4L1 CMPK2 HOXB7 MINAR1 ANGEL1 B3GALT4 HCRT AP3M2 DTX4 COL8A2 CBX4 C3orf18
CRTC2 TLE5 ANKRD36B FBXO32 DYNLL2 XTBD1 AGBL5 ARMCX6 ITGB8 KCTD19 CDK13 CPNE3 ARF4 CCNT1 DNLZ IL27RA RIGI CENPB CBLN2 HAPLN2 ADORA1 ACKR3 FES CNTNAP4 EVC
COX7B HCG25 ARAF EXD1 GRIN2C ALOXE3 ALG11 ASTL HCN3 ENOPH1 CEMIP CLIC4 ANKRD6 CRIPT BASP1 ANP32B AP1S3 EYA1 B4GALT6 CD276 C20orf96 CLDN6 JAK2 SAXO5 BHLHE41
CTDSPL2 GABRA5 EPB41L4B EEIG2 CLYBL CDK5 ARID4B GLB1L3 CADM1 EFR3B AQP6 B4GALT4 FAM215A ATP5F1E CEACAM3 CYB5R4 AOC2 ANKMY1 FBXO17 DZIP1L CBY3 IPO8 CATIP KLHL8 CFAP410
CEBPD CLCN2 FNBP1 HUNK INPP4B CNTNAP5 GATAD2A KCTD6 AQP7 EFNA4 TIMCC GALNT16 ABCA1 FGF18 DPY19L1 ANKRD30BL DLL3 BCRP2 FIGLA C6orf89 GDAP2 ANKRD53 DNASE1 CARM1 ALDH1A2
CASKIN2 ATAD2B CACNA1S CCNK EGLN2 CMIP JMJD8 IFT46 DGKH ANXA2R ARHGAP21 KCNJ8 GALNT18 DUSP5 GPRASP2 CHD1L ADSL CNEP1R1 FAM201A DKK2 MACF1 COL20A1 CCDC110 BCLAF1 HMGA1
ATP5MC2 HTRA4 CATSPERG DHRS4-AS1 HMCN1 BACH2 ELOVL7 EGR2 IGBP1 FBXO48 FSTL4 H2AX DRC12 C1orf56 MIX23 BACE1 CPNE2 CRIM1 MIR646HG APP PGCKA1 ACTR1B DUSP13B ADSS2 FITM2
ATAD1 HPD COPZ1 CXCR1 ALDOA ASNSD1 CDH23 CSTF3 CRYM KDELR1 HAAO GDPD1 CNOT10 BIVM ADAMTS5 CSK CLCN3 FXYD5 CCDC107 DENND4B CYP20A1 CILP ADISSP IFNG ERI2
ARFIP1 HDAC7 ADPRM GSTT1 ADNP EIF3G IGF2 ADAM17 BATF2 BMPER BCL2L13 MACROH2A2 EID2B EFCAB12 CASTOR3P ARRDC3 FUT9 FXN FAM217B CMTM8 BAIAP2L1 CCDC6 ABHD15 DEPTOR CAPN5
GCLC COL1A1 AIF1L FLT3LG CIDEB CRLF3 ALKBH8 FUCA2 FBXL8 CDKN2A-AS1 DCTN2 AGBL3 CTSA FAM221A DMC1 IGSF22 AGO2 ACBD4 COQ2 BTBD18 CSNK1G1 EIF1B FZD7 DDX6 CDC27
CCNT2 CFLAR-AS1 CEP57 HS3ST1 IL12B ABITRAM GGACT FAM194C GPKOW CSHL1 C12orf42 B4GALNT4 KCNJ11 ABHD14A-ACY1 ARK2N FNDC5 KMT2D CLCF1 KDM3B C1RL HAUS3 CDKN2B GRIK4 CKS1B ACY1
ENOX1 DAGLA ABHD14B FRA10AC1 GOLT1A C2CD5 INSYN2A ZFTA KCNMA1 DDAH1 ADCYAP1 KL CPNE4 ABHD14A CITED2 INSRR F5 KIF26A CTTNBP2 FGF7 FGF14 EIF2B5 GATM ERC2 ANP32E
ASF1A DCUN1D4 BTF3 INKA2 FNDC3A MATCAP1 FLNB C1orf52 CASP6 DGAT1 CPNE8 CCNF ARHGEF16 GLIS2 BANP CCDC180 CCDC144CP JUP FGF1 KCNK6 DRD1 ELF5 ERCC5 GH2 C9orf163
DNMBP ANXA11 ADAMTS16 GCH1 CXCR5 CLEC11A CREB5 BAG3 ELP1 CNTN5 HNRNPU GPX8 ACOX1 EXOSC2 ITGA6 KCNS3 DNTTIP1 ADRA1D CCDC73 KMO EPHB6 ECHDC2 FBXO7 ARPC3 IL1RAPL1
GGA3 CASKIN1 GDE1 KIF26B ABR ATP6V0D1 JUND IBA57 RBIS AJM1 HEATR3 CDC37 D2HGDH ATP6V1G2 ALG13 ANG ETFB CENPS-CORT ATP13A1 GNA14 L3HYPDH ARIH1 DLG4 CCND1 BLOC1S3
AXIN1 ANKRD18A INAVA AFP CREB3L1 GULP1 FAXC ADD2 CRIP3 ATP8B3 AMIGO2 C20orf203 BOLL FGFBP2 ALKBH1 FBXO6 H4C13 CNIH1 ATP1B3 ITGA1 CLN3 CYTH3 NHSL1-AS1 CRKL DPH1
CYB5R1 DVL1 CCDC124 DOCK9 ELAPOR1 CCNA2 EFCAB13 FRMD6-AS1 ACHE FBXO34 CNPY1 DNM1 DIP2B CTCF PCOTH ARHGEF39 KIFAP3 CAPZA2 FLJ42627 CDH4 CBL CDK11A EDN2 H2BC21 FAM3C
EGFEM1P ABT1 BDH2 DDIT4 FAT1 GALT KAZALD1 GPR137C KRTAP5-10 EIF1 ESAM ADGRG3 CAPRIN2 CALM2 C2CD3 AMIGO3 FBN2 AKR1B1 GRK5 GPR37 ELMO3 ADIRF DPYSL5 CENPF KCNA1
CRY1 IPO9 COLEC11 FLRT2 CELF5 ALOX12P2 ANTKMT KIF3C KIAA1549L L2HGDH INPP5E GATB ARB2A BDP1 CTNNA3 KDELR3 CD82 ATXN7L1 KHDC1 ACTL10 ADAMTS10 CDIPT CACNA1C EOLA2 CDKN3
DCTD AHCYL1 ADAM32 HOOK2 HOATZ IDH1 ASB16 ACTB DOK2 ATP2B4 DTD1 ABCC10 ENC1 B3GAT2 COG2 GTF2H2C_2 GSE1 IL27 GUCY1A2 NIBAN2 EFCAB11 FAM66C IZUMO4 DUSP16 ELOF1
GALNT12 DYRK3 EOGT FXR2 CTNNA2 ARHGEF12 GCLM CCNDBP1 IL17RB HOOK3 DRD3 COG1 GLIPR1L2 GTF2F2 HSPA4L GAS2L1 CCL27 CD300LG LANCL2 FIGN CD274 GDNF CENPN DLL4 CHGB
LARP7 ASGR1 GINM1 CCDC90B C5orf15 GEMIN4 SACK1D C1orf220 TAFA5 GPR108 FGF14-IT1 KCNJ2 ISLR2 CALCB FAM117A
